UDP-glucosylation
Homo sapiens, Gene Ontology annotations

The covalent attachment of a UDP-glucose residue to a substrate molecule.

Identifier: GO:0097359
Parent terms: is a UDP-alpha-D-glucose metabolic process
Aspect: biological process
Evidence codes: IEA electronic annotation

Genes annotated directly (2):
- UGGT2 (UDP-glucose glycoprotein glucosyltransferase 2): involved in, IEA
- UGGT1 (UDP-glucose glycoprotein glucosyltransferase 1): involved in, IEA
